# Granulosa cell tumor of the ovary

Organism: Homo sapiens
Source: Enrichr library Rare Diseases GeneRIF ARCHS4 Predictions
Set type: genes associated with a disease
Resource: https://www.ncbi.nlm.nih.gov/gene/about-generif

Genes (200):
HNRNPUL1, PHRF1, ANKRD52, MAZ, MYO1C, TAOK2, SCAF1, FAM168B, ACLY, HDGF, EPHB4, PTK7, KDM5C, FUBP3, PCNX3, TRIO, CLTC, CANX, PLCG1, TCF20, PLXNB2, PSMD3, SLC39A7, EEF2, SSRP1,
UBE3C, TRIM28, STRN4, GATAD2A, GPC1, PANK3, SDC1, U2AF2, CSDE1, PRPF8, MYH9, PRR12, DDX42, SEMA3F, CLUH, NDST1, NOP9, HDLBP, CERS2, LMNB2, PTPRF, SACK1H, SEC61A1, BCAR1, ADIPOR2,
SLC7A1, RALGAPB, AMOTL1, DAB2IP, EIF4G1, TMEM63B, NOMO1, SUPT6H, DDR1, TEAD1, FAM120A, KDM3B, FBXL19, APP, CNOT12, TJP1, DLG5, ILF3, ACIN1, CNOT1, CCDC85C, DYNC1H1, AP2B1, FKBP4, PTPN11,
ITPR3, UBR4, RAD23B, NFE2L1, SNX33, TRRAP, HNRNPL, ZC3H7B, JPT2, MYO1B, VAV2, PTPA, UBFD1, GJB3, KPNB1, RAI1, CARM1, AKT1, INTS1, EIF3B, DSP, TM9SF3, CHD4, CTNND1, SMARCD2,
PRKCSH, ESRP2, HYOU1, MTA1, LAD1, LRRC59, DAG1, GIPC1, DVL3, PKP3, ACTN4, CDC42BPB, ATP2A2, RCC2, ABL1, EIF3C, ICMT, GTF3C1, TRAF7, UBA1, ADAM15, HUWE1, JUP, POLR2A, FLNB,
SACK1G, LAMC1, NHSL3, PERP, TRIP12, IGSF3, GPR107, PTPRK, JAG2, NUMA1, BAG6, PKM, CENPB, CTNNA1, INPPL1, AFF4, KIRREL1, IPO7, PRRC2A, LRP5, PLXNA1, MOGS, CDK16, KHSRP, ZBTB12,
PIP5K1A, GCN1, VCP, AP3D1, DVL1, IRS1, HTT, CDH3, SENP3, PLCB3, ZNF664, LAMA5, MPRIP, GANAB, UBQLN1, INCENP, CEP170B, BCL9L, KIF1C, UPF1, MYOF, TNPO2, LSR, NSD1, PRRC2B,
ARHGAP35, SLC4A2, HCFC1, ZDHHC5, NCOR2, BLTP2, PIEZO1, SCRIB, PRPF19, SREBF2, NACC1, PTBP1, SMG5, GTF2I, ATN1, LARP1, NIBAN2, NECTIN1, MLEC, IRF6, DDB1, ZNF768, ERF, SEC16A, SNRNP200
